Organism: Rattus norvegicus
Source: Rat Genome Database, Mammalian Phenotype annotations

Genes whose perturbation gives this phenotype (1):
- Lepr (leptin receptor): PMID:27465994

Phenotype: podocyte foot process effacement
a podocyte reaction to injury or damage characterized by flattening of foot processes due to gradual simplification of the interdigitating foot process; the whole podocyte looks flat due to retraction, widening, and shortening of the processes of each podocyte while the frequency of filtration slits is reduced, giving the appearance of a continuous cytoplasmic sheet covering the glomerular basement membrane
Identifier: MP:0008140
Parent terms: is a abnormal podocyte foot process morphology
